Set: hsa-miR-4798-3p
Species: Homo sapiens
Database: Harmonizome dataset TargetScan Predicted Conserved microRNA Targets
Link: http://www.targetscan.org/cgi-bin/targetscan/vert_70/targetscan.cgi?mirg=hsa-miR-4798-3p
Set type: microRNA
Association: target gene-microRNA associations predicted using conserved miRNA seed sequences
Measurement: association by computational motif search

Genes (37):
- HOXC8 (homeobox C8)
- HNRNPH2 (heterogeneous nuclear ribonucleoprotein H2)
- RPL36A-HNRNPH2 (RPL36A-HNRNPH2 readthrough)
- FOXD4 (forkhead box D4)
- CHST2 (carbohydrate sulfotransferase 2)
- FOXD4L3 (forkhead box D4 like 3)
- GRIA2 (glutamate ionotropic receptor AMPA type subunit 2)
- PPARGC1B (PPARG coactivator 1 beta)
- SS18L1 (SS18L1 subunit of BAF chromatin remodeling complex)
- GALNT2 (polypeptide N-acetylgalactosaminyltransferase 2)
- PRPF40A (pre-mRNA processing factor 40A)
- TASOR (transcription activation suppressor)
- BMPR2 (bone morphogenetic protein receptor type 2)
- NFYA (nuclear transcription factor Y subunit alpha)
- LRRN3 (leucine rich repeat neuronal 3)
- VCPIP1 (valosin containing protein interacting protein 1)
- OGFOD3 (2-oxoglutarate and iron dependent oxygenase domain containing 3)
- ZNF248 (zinc finger protein 248)
- ATF7 (activating transcription factor 7)
- YARS2 (tyrosyl-tRNA synthetase 2)
- KIDINS220 (kinase D interacting substrate 220)
- SPAG9 (sperm associated antigen 9)
- IGSF3 (immunoglobulin superfamily member 3)
- USP46 (ubiquitin specific peptidase 46)
- HOXC11 (homeobox C11)
- PPP3CB (protein phosphatase 3 catalytic subunit beta)
- MAB21L1 (mab-21 like 1)
- ZKSCAN8 (zinc finger with KRAB and SCAN domains 8)
- FAM53C (family with sequence similarity 53 member C)
- GPAT4 (glycerol-3-phosphate acyltransferase 4)
- ALG13 (ALG13 UDP-N-acetylglucosaminyltransferase subunit)
- GNAI3 (G protein subunit alpha i3)
- TANC2 (tetratricopeptide repeat, ankyrin repeat and coiled-coil containing 2)
- NFAT5 (nuclear factor of activated T cells 5)
- TNRC6B (trinucleotide repeat containing adaptor 6B)
- POU2F1 (POU class 2 homeobox 1)
- NXF1 (nuclear RNA export factor 1)
